Organism: Mus musculus
Source: Enrichr library MGI Mammalian Phenotype Level 4 2024
Set type: genes associated with a phenotype
Resource: http://www.informatics.jax.org/

Genes (9):
- Plcg2 (phospholipase C, gamma 2)
- Vps41 (VPS41 HOPS complex subunit)
- Smap1 (small ArfGAP 1)
- Eps15l1 (EGFR pathway substrate 15-like 1)
- Sh3glb2 (SH3-domain GRB2-like endophilin B2)
- Ip6k1 (inositol hexaphosphate kinase 1)
- Pten (phosphatase and tensin homolog)
- Tbc1d24 (TBC1 domain family, member 24)
- Col13a1 (collagen, type XIII, alpha 1)

Gene list: Abnormal Endocytosis MP:0030951
